RNA polymerase I transcription regulator complex
Nakaseomyces glabratus CBS 138, Gene Ontology annotations

A transcription factor complex that acts at a regulatory region of a gene transcribed by RNA polymerase I.

Identifier: GO:0000120
Parent terms: is a transcription regulator complex; is a nuclear protein-containing complex; part of nucleolus
Aspect: cellular component
Evidence codes: IEA electronic annotation

Genes annotated directly (1):
- CAGL0I06688g: part of, IEA
